# regulation of hippo signaling

Organism: Macaca mulatta
Source: Gene Ontology annotations
Aspect: biological process
Evidence codes: IBA biological aspect of ancestor; IEA electronic annotation

Any process that modulates the frequency, rate or extent of hippo signaling.

Genes annotated directly (7):
- MOB3B (MOB kinase activator 3B): involved in, IEA
- NEK8 (NIMA related kinase 8): involved in, IBA; IEA
- NF2 (NF2, moesin-ezrin-radixin like (MERLIN) tumor suppressor): involved in, IEA; IBA
- NUAK2 (NUAK family kinase 2): involved in, IEA
- WWC1 (WW and C2 domain containing 1): involved in, IBA; IEA
- WWC2 (WW and C2 domain containing 2): involved in, IBA
- WWC3 (WWC family member 3): involved in, IBA

Further genes annotated to more specific terms (36):
- DLG5 (discs large MAGUK scaffold protein 5)
- FRMD1 (FERM domain containing 1)
- SHANK2 (SH3 and multiple ankyrin repeat domains 2)
- PTPN21 (protein tyrosine phosphatase non-receptor type 21)
- PPP2R1A (protein phosphatase 2 scaffold subunit Aalpha)
- SFN (stratifin)
- AARS1 (alanyl-tRNA synthetase 1)
- SIKE1 (suppressor of IKBKE 1)
- LIMD1 (LIM domain containing 1)
- PTPN14 (protein tyrosine phosphatase non-receptor type 14)
- VCP (valosin containing protein)
- STRIP1 (striatin interacting protein 1)
- TIAL1 (TIA1 cytotoxic granule associated RNA binding protein like 1)
- STK3 (serine/threonine kinase 3)
- AJUBA (ajuba LIM protein)
- STRN4 (striatin 4)
- STRN3 (striatin 3)
- SOX11 (SRY-box transcription factor 11)
- STK4 (serine/threonine kinase 4)
- WTIP (WT1 interacting protein)
- SCHIP1 (schwannomin interacting protein 1)
- CORO7 (coronin 7)
- MOB4 (MOB family member 4, phocein)
- SRC (SRC proto-oncogene, non-receptor tyrosine kinase)
- CIT (citron rho-interacting serine/threonine kinase)
- PRP4K (pre-mRNA processing factor kinase PRP4K)
- SIRT1 (sirtuin 1)
- STRIP2 (striatin interacting protein 2)
- MAPK14 (mitogen-activated protein kinase 14)
- YWHAE (tyrosine 3-monooxygenase/tryptophan 5-monooxygenase activation protein epsilon)
- MARK3 (microtubule affinity regulating kinase 3)
- SLMAP (sarcolemma associated protein)
- YAP1 (Yes1 associated transcriptional regulator)
- FRMD6 (FERM domain containing 6)
- ARRDC3 (arrestin domain containing 3)
- MAP2K3 (mitogen-activated protein kinase kinase 3)

Identifier: GO:0035330
Synonyms: regulation of hippo signaling pathway
Parent terms: is a regulation of intracellular signal transduction
Regulates: regulates hippo signaling
Child terms with annotated genes: negative regulation of hippo signaling (24); positive regulation of hippo signaling (16)
